Mesial temporal lobe epilepsy with hippocampal sclerosis
Homo sapiens, DisGeNET, all sources

UMLS: C4749367
Class: Disease or Syndrome

Score 0.1 to 0.3 (2):
SCN1A SCN1A-AS1

Score below 0.1, mostly text-mined (12):
APOE BRAF CD34 HLA-DRB1 IL1B IL10 ABCB1 SLC6A4 TNF ABCG2 MVP MIR1183
